# foxn1

Organism: Homo sapiens
Source: Harmonizome dataset GeneRIF Biological Term Annotations
Set type: biological term
Association: gene-biological term associations from literature-supported statements describing functions of genes
Measurement: association by literature curation

Genes (7):
RORA, AKT1, MYLK, WNT4, DSG4, FOXN1, FGFR3
